Organism: Candida dubliniensis CD36
Source: Gene Ontology annotations
Aspect: molecular function
Evidence codes: IEA electronic annotation

Genes annotated directly (1):
- SPT5: enables, IEA

GO term: transcription elongation factor activity
A molecular function that stimulates the elongation properties of the RNA polymerase during the elongation phase of transcription. A subclass of transcription elongation factors enable the transition from transcription initiation to elongation, while another class rescue stalled RNA polymerases.
Identifier: GO:0003711
Parent terms: is a transcription regulator activity
